kcna5
Homo sapiens, Harmonizome dataset GeneRIF Biological Term Annotations

potassium channel, voltage gated shaker related subfamily A, member 5. Potassium channels represent the most complex class of voltage-gated ino channels from both functional and structural standpoints. Their diverse functions include regulating neurotransmitter release, heart rate, insulin secretion, neuronal excitability, epithelial electrolyte transport, smooth muscle contraction, and cell volume. Four sequence-related potassium channel genes - shaker, shaw, shab, and shal - have been identified in Drosophila, and each has been shown to have human homolog(s). This gene encodes a member of the potassium channel, voltage-gated, shaker-related subfamily. This member contains six membrane-spanning domains with a shaker-type repeat in the fourth segment. It belongs to the delayed rectifier class, the function of which could restore the resting membrane potential of beta cells after depolarization and thereby contribute to the regulation of insulin secretion. This gene is intronless, and the gene is clustered with genes KCNA1 and KCNA6 on chromosome 12. Defects in this gene are a cause of familial atrial fibrillation type 7 (ATFB7). [provided by RefSeq, May 2012] (NCBI Entrez Gene Database, 3741)

Set type: biological term
Association: gene-biological term associations from literature-supported statements describing functions of genes
Measurement: association by literature curation

Genes (3):
KCNA5, FHL1, BMP2
